# ovarian mucinous adenocarcinoma

Organism: Homo sapiens
Source: Harmonizome dataset DISEASES Text-mining Gene-Disease Association Evidence Scores
Set type: disease
Association: gene-disease associations from automated text-mining of biomedical literature
Measurement: association by text-mining

Genes (24):
- NOM1 (nucleolar protein with MIF4G domain 1)
- ZG16B (zymogen granule protein 16B)
- SLC45A3 (solute carrier family 45 member 3)
- CDX2 (caudal type homeobox 2)
- CEACAM5 (CEA cell adhesion molecule 5)
- UPK3A (uroplakin 3A)
- HHAT (hedgehog acyltransferase)
- KRT7 (keratin 7)
- VIL1 (villin 1)
- MN1 (MN1 proto-oncogene, transcriptional regulator)
- MGAT5 (alpha-1,6-mannosylglycoprotein 6-beta-N-acetylglucosaminyltransferase)
- MUC5B (mucin 5B, oligomeric mucus/gel-forming)
- KRT20 (keratin 20)
- KLKB1 (kallikrein B1)
- AMACR (alpha-methylacyl-CoA racemase)
- EIF4EBP1 (eukaryotic translation initiation factor 4E binding protein 1)
- MUC2 (mucin 2, oligomeric mucus/gel-forming)
- NKX2-1 (NK2 homeobox 1)
- SMAD4 (SMAD family member 4)
- PIK3CA (phosphatidylinositol-4,5-bisphosphate 3-kinase catalytic subunit alpha)
- MYC (MYC proto-oncogene, bHLH transcription factor)
- THBD (thrombomodulin)
- TERT (telomerase reverse transcriptase)
- ACP3 (acid phosphatase 3)
